# H3K4me1 myotube hg19

Organism: Homo sapiens
Source: Enrichr library ENCODE Histone Modifications 2015
Set type: genes marked by a histone modification in a cell type, from ChIP-seq
Resource: http://genome.ucsc.edu/ENCODE/downloads.html

Genes (2000):
A2M, AADAT, AARSD1, ABCA12, ABCA2, ABCA7, ABCC1, ABCC10, ABHD14B, ABHD3, ABHD5, ABI3, ABR, ABRA, ABRACL, ACCS, ACCSL, ACD, ACP3, ACP6, ACSS3, ACTMAP, ACTR3B, ACYP1, ADAM22,
ADAMTS19, ADAMTS20, ADAMTS3, ADD3, ADGRA1, ADGRD1, ADGRE5, ADH5, ADIG, ADORA3, ADRA2A, AGBL2, AGPAT4-IT1, AGXT, AKAP12, AKR1B10, AKR1C2, AKT3, ALDH1B1, ALDH1L1, ALDH3A1, ALDH9A1, ALDOA, ALDOC, ALG1L2,
ALG9, ALKBH2, ALLC, ALOX5AP, ALX4, AMD1, AMMECR1, AMPD1, ANGEL1, ANGPT1, ANGPTL7, ANKRD19P, ANKRD24, ANKRD29, ANKRD30BL, ANKRD31, ANKRD46, ANKRD53, ANO6, ANP32A-IT1, ANXA9, AOX1, AP1B1, AP1G2, AP1M1,
APC, APIP, APLNR, APOBEC3B, APOC1, APOD, APOL2, APOL6, APTX, AQP7, ARF5, ARFGAP3, ARFIP1, ARG2, ARHGAP45, ARHGAP6, ARHGEF38, ARID5B, ARL14, ARMCX4, ARMCX6, ARMH1, ARMS2, ARPIN, ARPIN-AP3S2,
ARSL, ART1, ART5, ASB10, ASB14, ASB16, ASB18, ASB4, ASB8, ASH1L, ASTE1, ATP1A1-AS1, ATP2A1, ATP5F1D, ATP5MC2, ATP5PO, ATP6V0E2, ATP6V1C1, ATP6V1C2, ATP6V1G2, ATXN7L3, AUNIP, AURKB, AVIL, B3GAT3,
B3GNT8, B4GALNT2, B4GALT3, BAD, BAG2, BATF2, BBC3, BBS10, BBS2, BBX, BCAP29, BCKDK, BCL2L12, BCO2, BCRP3, BDKRB2, BEST1, BEX2, BFSP1, BGLAP, BICRA, BICRAL, BIRC3, BLNK, BMERB1,
BMPER, BOLA1, BOLA3, BOLA3-DT, BRICD5, BRINP2, BRWD1-AS1, BSCL2, BTBD6, BTN3A1, C10orf88, C10orf95, C11ORF48, C11orf52, C12orf57, C14orf180, C14orf93, C15orf62, C17orf100, C18orf54, C19orf33, C19orf53, C1orf226, C1orf54, C1QA,
C1QTNF2, C1QTNF6, C20orf141, C20orf96, C22orf39, C2CD2, C2orf68, C3AR1, C3orf62, C4BPB, C5orf24, C5orf46, C5orf63, C6orf132, C6orf89, CA13, CABYR, CACNA2D4, CACNG6, CACUL1, CALB2, CALCA, CALCB, CALCRL, CALHM3,
CALY, CAMK2D, CAPS2, CAPZA1, CAPZA2, CARD6, CARMIL3, CASP3, CBLN3, CC2D2A, CCDC102B, CCDC15, CCDC163, CCDC17, CCDC171, CCDC180, CCDC183, CCDC184, CCDC186, CCDC50, CCDC62, CCDC8, CCDC85B, CCDC89, CCL19,
CCL20, CCL21, CCM2, CCN3, CCN5, CCNB1IP1, CCND1, CCNDBP1, CCNH, CCNJ, CCNP, CCT8, CD109, CD160, CD164, CD180, CD320, CD4, CD58, CD8A, CDC27, CDC50CP, CDCA3, CDCP2, CDHR4,
CDK14, CDKL1, CDKL2, CDKN1A, CDR2L, CEMP1, CENPS, CENPS-CORT, CEP97, CERKL, CES4A, CETP, CFAP144, CFAP161, CFAP73, CFAP77, CFAP91, CFAP92, CFD, CFLAR-AS1, CGREF1, CH25H, CHD8, CHEK1, CHMP2A,
CHMP3, CHMP4A, CHRM1, CHRNB3, CHRNE, CHRNG, CHST14, CHST6, CIBAR2, CIMAP1C, CIMIP2C, CIT, CIZ1, CKLF, CKLF-CMTM1, CKMT2, CLCN4, CLDN15, CLDN4, CLDND1, CLEC11A, CLEC3B, CLGN, CLIC2, CLIC3,
CLINT1, CLPTM1, CLUHP3, CLXN, CMAHP, CMKLR2, CMTM3, CMTM7, CMTR1, CNN1, CNN2, CNPY2, CNRIP1, CNTNAP1, COASY, COG6, COL13A1, COL16A1, COL19A1, COL1A1, COL24A1, COMMD7, COPB1, COPRS, COPS6,
COPS8, COQ10A, CORO6, CPA1, CPA4, CPA6, CPE, CPEB1, CPLANE1, CPLANE2, CPM, CPVL, CR2, CRABP2, CRAT, CREB3L1, CREB5, CREG2, CRHR2, CRIP3, CRNDE, CROCC, CRYAB, CRYBG1, CRYM,
CSNK1E, CSRP3, CSTPP1, CTNNA3, CTNND1, CTRB1, CTSS, CTXN3, CUEDC1, CUL2, CWF19L1, CX3CL1, CXCL8, CXCR4, CYB5D1, CYB5R4, CYBA, CYP1B1, CYP26B1, CYP27B1, CYP2W1, CYREN, CYSTM1, DAAM2, DAB2IP,
DAPK2, DAPK3, DAPL1, DBIL5P, DCAF13, DCDC2B, DCLK2, DCLRE1A, DCN, DCPS, DDN, DDR2, DDX19B, DDX28, DDX47, DDX56, DEGS2, DENND1A, DEPTOR, DGKH, DGLUCY, DHDH, DHRS13, DHRS4L1, DHRS7C,
DHX57, DHX58, DIAPH2, DIS3, DISC2, DKFZP434A062, DKFZP586I1420, DLAT, DLC1, DLEC1, DLX5, DMD, DMKN, DNAAF11, DNAAF3, DNAH11, DNAI7, DNAJB14, DNAJC15, DNAJC4, DNAJC9, DNAJC9-AS1, DNASE1L1, DNASE1L2, DNASE1L3,
DNHD1, DNMBP-AS1, DNMT1, DNPH1, DNTTIP2, DOK1, DOP1B, DPEP1, DPY19L1, DPYSL3, DRC10, DRC4, DSEL, DSN1, DTWD2, DUSP13B, DUSP26, DUSP6, DYNLT3, DYRK1B, EBP, EDC4, EEIG2, EFCAB11, EFEMP2,
EFNA4, EFR3A, EHBP1, EID1, EID3, EIF2AK1, EIF3M, EIF4E, ELK4, ELL3, ELMOD1, ELOVL3, ELOVL5, EMB, ENAH, ENKUR, ENO2, ENTREP3, EOMES, EPB41, EPCIP, EPDR1, EPG5, EPHA3, EPHA5,
EPOR, EPPK1, EPSTI1, ERAP2, ERBB2, ERCC1, ERCC6L, ERICH6B, ERVMER34-1, ESD, ESM1, ESYT1, ESYT3, ETF1, ETFA, ETFBKMT, ETNPPL, EVA1B, EVA1C, EVI2A, EVPLL, EXD1, EXOC6B, EXOSC8, EXT2,
EYA1, EZH1, F10, F2RL1, F2RL2, F7, FABP3, FAM110D, FAM167A, FAM167B, FAM174B, FAM180A, FAM204A, FAM221B, FAM43A, FAM47E-STBD1, FAM50A, FAN1, FANCL, FBP2, FBXL19, FBXL7, FBXO17, FBXO34, FBXO4,
FBXO40, FCAMR, FCGRT, FCMR, FCRLA, FDXACB1, FER1L6-AS1, FERMT3, FEZ2, FGD3, FGF1, FGF10, FGF14-IT1, FGFR1, FHL2, FIGNL1, FIRRM, FITM1, FITM2, FKBP10, FKBP11, FKBP7, FLII, FLJ21408, FLJ35946,
FLJ41941, FLJ45983, FLT3LG, FLVCR2, FMOD, FNDC5, FOXJ3, FOXRED2, FPR1, FREM3, FRK, FRMD1, FRMD8, FRS2, FSBP, FSCN2, FSD1L, FUCA2, FXYD6, FZD3, GABRR1, GABRR2, GALC, GALK1, GALNT3,
GAS2L2, GBA1, GBP3, GCA, GCC1, GCKR, GDE1, GDF5, GDPD1, GDPD2, GDPD4, GEMIN7, GFRA2, GGT1, GGTA1P, GHDC, GIPR, GIT2, GLB1L3, GLIPR1L2, GLIS1, GLRX2, GLRX3, GLYATL1, GMEB1,
GMIP, GMPR, GNA14, GNB3, GOLM1, GORASP2, GOT1L1, GPBAR1, GPD2, GPHA2, GPHN, GPN2, GPR137, GPR146, GPR150, GPR152, GPR180, GPR21, GPR62, GPR68, GPR83, GPRC5A, GPRC5C, GPSM1, GPX1,
GRAMD1B, GRIP1, GRM8, GSDME, GSPT1, GSTM3, GSTO1, GTPBP8, GTSF1L, GUCY1B2, GUSB, GUSBP5, H2AC17, H2AC21, H2AC8, H2BC14, H2BC8, H3C1, H3C11, H3C12, H3C6, H3C7, H4C4, H4C6, HAPLN2,
HAR1B, HAS1, HAUS6, HCG25, HCST, HEPHL1, HEXD, HIGD1B, HIGD2A, HINT1, HIVEP3, HLCS, HM13, HMBS, HMGXB4, HMHB1, HMX2, HNRNPUL1, HOXA4, HOXD1, HPD, HPDL, HPGD, HPS4, HRH1,
HSD17B14, HSD17B2, HSPB1, HTR2A, HTR2B, HTR3C, HYPK, ICAM1, ICAM2, ICAM5, ID3, IDH2, IDS, IFI30, IFI35, IFI44, IFI44L, IFI6, IFIT3, IFITM1, IFITM3, IFNGR1, IFRD1, IFT56, IGF1,
IGF2BP3, IGFBP3, IGSF9, IKBKE, IKBKG, IL10, IL12B, IL17RA, IL21R, IL22RA1, IL23A, IL2RG, IL31RA, IL32, IL6, IL7R, ILDR2, IMPACT, IMPDH1, INAFM1, INHA, INHBC, INO80C, INO80D, INPP5F,
INSYN2B, INTS6L, IP6K2, IPO5, IQCK, IQSEC2, IRAG1, ISCU, ISG15, ISG20, ISG20L2, ISYNA1, ITGA1, ITGA10, ITGA4, ITGAX, ITGB1BP2, ITGB8, ITM2B, ITPR3, IVD, JADE1, JCHAIN, KANSL3, KAT2A,
KATNAL2, KCNC3, KCNE1, KCNE4, KCNJ5-AS1, KCNK5, KCNK6, KCNMB1, KCNN3, KCNN4, KCTD20, KDR, KIAA0319, KIAA1191, KIAA1549L, KIF3A, KIRREL2, KISS1, KLB, KLC2, KLF9, KLHDC7A, KLHL13, KLHL27, KLHL29,
KMO, KNCN, KNSTRN, KPRP, KRABD2, KRR1, KRT16, KRT33B, KRTAP1-1, KRTAP1-3, KRTAP12-1, KRTAP16-1, LACTB, LAGE3, LAMB2, LAMP3, LAMTOR2, LATS2, LAYN, LBX2, LDHA, LDLR, LEFTY2, LEMD1, LETM2,
LGALS1, LGALS17A, LHX1, LIFR, LIME1, LIN37, LIN7B, LINC00161, LINC00163, LINC00189, LINC00303, LINC00310, LINC00313, LINC00324, LINC00339, LINC00460, LINC00486, LINC00520, LINC00547, LINC00548, LINC00615, LINC00652, LINC00670, LINC00685, LINC00951,
LINC01011, LINC01530, LINC01587, LINC01588, LINC02393, LINC02694, LINC02872, LINC02880, LINC02908, LIPE, LIPT2, LIX1L, LMBRD1, LMNA, LMNB1, LMO1, LMO3, LMOD1, LOC100129662, LOC100129794, LOC100129931, LOC100130298, LOC100130522, LOC100130557, LOC100130581,
LOC100130992, LOC100131733, LOC100132146, LOC100132707, LOC100132987, LOC100133123, LOC100133286, LOC100133315, LOC100133461, LOC100144602, LOC100192426, LOC100216001, LOC100233209, LOC100271702, LOC100271832, LOC100287177, LOC100287314, LOC100289509, LOC100302401, LOC100499467, LOC100505483, LOC100505702, LOC100505715, LOC100505718, LOC100506013,
LOC100506124, LOC100506178, LOC100506314, LOC100506428, LOC100506474, LOC100506599, LOC100506757, LOC100506844, LOC100506895, LOC100506994, LOC100507053, LOC100507066, LOC100507240, LOC100507577, LOC100507584, LOC100507600, LOC100616668, LOC100652759, LOC113230, LOC146336, LOC149086, LOC149773, LOC150935, LOC151534, LOC151658,
LOC154092, LOC157273, LOC283299, LOC283403, LOC283404, LOC283481, LOC284276, LOC284385, LOC284801, LOC286189, LOC286238, LOC286367, LOC340357, LOC400027, LOC400891, LOC401109, LOC402160, LOC440700, LOC441177, LOC441461, LOC643037, LOC643339, LOC643542, LOC643723, LOC643923,
LOC644714, LOC645676, LOC646268, LOC646324, LOC646999, LOC678655, LOC728084, LOC729950, LOC730227, LOC90834, LOC91450, LONRF3, LOXL3, LPAR4, LPAR5, LPIN2, LRFN5, LRGUK, LRP2, LRPAP1, LRRC14B, LRRC23, LRRC34, LRRC46, LRRC56,
LRRC73, LRRC8C-DT, LRRCC1, LRRIQ1, LRRK2, LRRN3, LRRN4CL, LRTM1, LRTM2, LSM10, LSMEM2, LTB4R2, LTC4S, LUC7L3, LY6K, LY96, LYPD5, LYPLAL1, LYSMD2, LZTS2, MAB21L3, MAD1L1, MAD2L1BP, MAGEH1, MAGI2-AS3,
MAP1LC3B2, MAP1LC3C, MAP2K6, MAP3K1, MAP6, MAP7, MAPK10, MAPK3, MAPK6, MBLAC1, MBNL3, MBOAT1, MC1R, MCC, MCMDC2, MDFIC, MDH1B, MEAK7, MECOM, MECR, MED30, MEFV, METTL8, MFAP5, MFNG,
MFSD8, MGC15885, MGC16025, MGC45800, MGP, MGST2, MIA2, MICAL1, MIDEAS, MIEF2, MIF-AS1, MINDY1, MIOS, MIR100HG, MIR1203, MIR1205, MIR1225, MIR1243, MIR1245A, MIR1245B, MIR1248, MIR1252, MIR1260B, MIR1276, MIR1288,
MIR138-1, MIR1539, MIR155, MIR185, MIR195, MIR2114, MIR23A, MIR25, MIR27A, MIR301B, MIR302B, MIR302C, MIR3064, MIR30D, MIR3131, MIR3138, MIR3165, MIR3170, MIR3190, MIR3191, MIR3196, MIR3199-2, MIR323B, MIR338, MIR345,
MIR3650, MIR3651, MIR3654, MIR3664, MIR3676, MIR3677, MIR3680-1, MIR3692, MIR378D2, MIR3939, MIR3978, MIR424, MIR425, MIR4257, MIR4263, MIR4285, MIR4289, MIR4295, MIR4322, MIR4434, MIR4439, MIR4478, MIR449C, MIR4500HG, MIR4526,
MIR4634, MIR4638, MIR4647, MIR4657, MIR4674, MIR4678, MIR4715, MIR4727, MIR4781, MIR497HG, MIR503, MIR503HG, MIR550A1, MIR550B1, MIR554, MIR575, MIR583, MIR604, MIR609, MIR641, MIR648, MIR657, MIR663A, MIR92B, MIR93,
MIR98, MIRLET7A1, MIRLET7C, MIX23, MKLN1, MKS1, MLF1, MLH3, MLLT10P1, MMAA, MMP1, MMP10, MMP15, MMP16, MMP19, MMP3, MNMIP1, MNS1, MOB1B, MOB2, MOB4, MON1A, MORN2, MORN5, MOV10,
MPI, MPP2, MPP7, MPZL3, MR1, MRGPRE, MRPL15, MRPL19, MRPL33, MRPL52, MRPL53, MRPS21, MRPS24, MRS2, MS4A8, MSLNL, MSS51, MST1L, MSTN, MT1E, MT1L, MT1M, MT1X, MTARC2, MTCL3,
MTMR11, MTNR1B, MTRES1, MTVR2, MUS81, MUSK, MX1, MX2, MYADM, MYBPC1, MYBPC2, MYDGF, MYH1, MYH11, MYL10, MYL11, MYLK2, MYLK3, MYO3B, MYOM1, MYOZ1, N4BP2L1, NAA16, NAA50, NAALAD2,
NACC1, NADK, NAGA, NAGLU, NAGPA, NARF, NAV3, NAXD, NCAM2, NCKIPSD, NCOA4, NDOR1, NDST1, NDST3, NDUFA8, NDUFB10, NECAB1, NECTIN3-AS1, NEFL, NEK11, NEK2, NEK3, NEK5, NEK9, NET1,
NEU2, NEU4, NEUROG2, NEXN, NFE2, NFKBIL1, NFU1, NHLH2, NHLRC4, NHSL1, NHSL1-AS1, NIPAL2, NIPSNAP3B, NKAPL, NKX3-1, NKX6-1, NLRP14, NMBR, NMD3, NNT, NOAZFP, NOL11, NONO, NOP16, NOXO1,
NPBWR1, NPEPL1, NPHP1, NPLOC4, NPPC, NPW, NR1H3, NR2F2, NR4A2, NRAP, NRAS, NRBF2, NRDE2, NREP, NRG2, NRG4, NRIP2, NRIP3, NRXN3, NUBP1, NUBPL, NUCLEOLIN, NUDT15, NUDT17, NUDT8,
NUP214, NUP42, NUP43, NUP85, NUP93, NUPR1, NWD1, NXNL2, NXPE1, NXT2, OAS2, OASL, OAZ3, OBSCN, OBSL1, OCSTAMP, ODAD1, OLIG2, OPA1, OR2A5, OR2Y1, OR9Q1, OSCP1, OTUB1, OTULINL,
OTX1, OXER1, P2RX1, P2RX6P, P3H4, PA2G4P4, PABIR3, PACC1, PAK6-AS1, PALM2AKAP2, PAMR1, PANK1, PARD6A, PARL, PARN, PARP11, PARP3, PARP6, PARVG, PAX6-AS1, PBDC1, PBLD, PCGF5, PCNA, PCOLCE,
PCOTH, PDE1A, PDE7B, PDHX, PDIA3P1, PDIA5, PDP2, PDZD7, PDZK1, PEAK3, PECAM1, PECR, PELO, PERM1, PES1, PEX2, PEX26, PEX6, PF4, PFDN5, PGAM2, PGAP3, PGCKA1, PGGT1B, PHF20,
PHF8, PHKA2, PHLDB3, PHYHD1, PHYHIPL, PIANP, PIBF1, PICK1, PIERCE1, PIF1, PIGL, PIM3, PIP5K1A, PITX3, PKD1L1, PKD1L1-AS1, PKHD1, PKN3, PLA2G4F, PLA2G5, PLA2G7, PLAAT2, PLAC4, PLAC8, PLAUR,
PLCD4, PLCE1, PLCXD1, PLCXD3, PLEKHA8P1, PLEKHB2, PLEKHF2, PLEKHG7, PLEKHM3, PLEKHN1, PLIN5, PLOD1, PLPP7, PLRG1, PMEL, PMFBP1, PMS2P3, PNMA8A, PNPLA2, PNPLA4, PNPLA5, PODNL1, POLQ, POLR1G, POLR3G,
PON2, POPDC1-AS1, PPA1, PPM1G, PPP1R15A, PPP1R3A, PPP1R3E, PPP1R9A, PPP6R2, PRCP, PRDM8, PRDX1, PRDX2, PRDX3, PRELID2, PRELID3A, PRELID3B, PRIM2, PRIMPOL, PRKAG3, PRORP, PROS1, PRR19, PRRC2B, PRRT4,
PRSS3, PSAPL1, PSCA, PSD, PSMD8, PSMD9, PSORS1C2, PSTK, PTGS1, PTH2R, PTK6, PTN, PTP4A1, PTPA, PTPMT1, PTPN22, PTPRVP, PTX3, PVR, PXDNL, PYM1, PYROXD2, QPRT, RAB1B, RAB27B,
RAB34, RAB36, RAB39A, RAB4A, RABGAP1, RABGGTA, RAD51AP2, RAD51C, RAD9B, RAET1E, RAET1L, RAPGEF2, RAPSN, RASGRF1, RASGRP2, RASGRP3, RASSF6, RAVER1, RBBP4, RBM3, RBM41, RBM43, RBM5-AS1, RCBTB1, RCOR2,
RDH13, RECK, REEP1, RELB, REM1, RGR, RGS14, RGS7BP, RHBDD2, RHBDF1, RHBDL2, RHEBL1, RHOBTB2, RHOJ, RHOT2, RIBC2, RIC3, RIF1, RILP, RINT1, RIOK3, RIPK3, RIPOR3, RIPPLY2, RLF,
RNASE8, RNASEH2A, RND1, RNF13, RNF130, RNF145, RNF149, RNF182, RNF186, RNF220, RNF223, RNFT2, ROCK1, RPL19P12, RPL21P44, RPL36, RPL3L, RPS20, RPS27, RPS6KA4, RPTN, RPUSD3, RRP7A, RRP9, RSAD2,
RSPH14, RSPO2, RTCB, RTL3, RUBCNL, RUNDC1, RUNX2, RUNX3, RXFP3, RXFP4, S100A1, SAMD12-AS1, SAMD9, SAPCD2, SARS1, SAYSD1, SBSN, SCAI, SCAMP3, SCAND1, SCARNA16, SCARNA20, SCARNA22, SCARNA6, SCFD1,
SCG2, SCGB1A1, SCGB2B3P, SCGN, SCIN, SCN3B, SCNN1G, SDCBP2, SDSL, SEC14L1, SEC14L2, SECISBP2L, SELENOH, SELENOP, SELENOV, SEMA3B, SEMA3G, SERF2, SERF2-C15ORF63, SERHL2, SERINC4, SERPINA5, SERPINA6, SERPINA9, SERPINB8,
SERPINI1, SERTAD1, SERTAD4-AS1, SETD6, SETD9, SFT2D3, SFTA1P, SFXN3, SGK1, SGK2, SGK3, SGMS2, SH2B2, SH2D3C, SH2D6, SH3RF2, SH3TC1, SHCBP1, SHH, SHROOM3, SIGLEC1, SILC1, SIRAL2, SIRT7, SLA,
SLAMF9, SLC12A2, SLC15A2, SLC17A9, SLC19A2, SLC1A3, SLC22A31, SLC24A2, SLC25A18, SLC25A22, SLC25A35, SLC2A1, SLC2A11, SLC2A12, SLC2A5, SLC33A2, SLC34A3, SLC35A2, SLC35A3, SLC35B2, SLC35D1, SLC35D2, SLC35E3, SLC35F2, SLC35F5,
SLC35G2, SLC38A11, SLC38A4, SLC38A7, SLC39A2, SLC39A8, SLC41A3, SLC43A1, SLC45A2, SLC45A4, SLC4A11, SLC51B, SLC61A1, SLC68A1, SLC7A11, SLC7A4, SLC7A7, SLC8A2, SLC9A4, SLC9A7P1, SLC9B1, SLC9B2, SLEAR, SLMO2-ATP5E, SLPI,
SLX4IP, SMAD5-AS1, SMC1B, SMDT1, SMPDL3A, SMYD5, SNAI1, SNAP23, SNAPC5, SNF8, SNHG20, SNORA13, SNORA14A, SNORA16A, SNORA16B, SNORA17B, SNORA26, SNORA3A, SNORA3B, SNORA46, SNORA5B, SNORA6, SNORA61, SNORA64, SNORA70,
SNORA80B, SNORA81, SNORA84, SNORD110, SNORD116-24, SNORD16, SNORD18A, SNORD1B, SNORD26, SNORD27, SNORD36B, SNORD38A, SNORD44, SNORD65, SNORD78, SNORD83A, SNORD96A, SNRNP70, SNTB2, SNUPN, SNX16, SNX4, SNX8, SOCS2, SOD3,
SOWAHB, SOX4, SOX5, SP140L, SPAG4, SPATA12, SPATA17, SPATA6L, SPC24, SPC25, SPIB, SPINT2, SPMIP8, SPOCK2, SPTSSB, SRGAP3, SRRD, SRSF7, SSTR3, ST13P4, ST20-AS1, ST7, ST7L, ST8SIA4, STAB2,
STAR, STARD13, STAT6, STBD1, STEAP4, STH, STK32A, STK35, STPG2, STRA6, STRADA, STX17, STX7, STXBP6, SUCLA2, SUGT1P3, SULF1, SUMF1, SUMO1, SUN2, SVOP, SWSAP1, SYNJ2BP, SYNJ2BP-COX16, SYNPO2L,
SYP, SYPL1, SYT1, SYT12, SYTL1, SYTL5, TACR3, TAGAP, TAGLN3, TAL2, TAMM41, TAPBPL, TARBP2, TAS1R1, TAX1BP1, TBATA, TBC1D13, TBC1D19, TBC1D30, TBCEL, TBL1X, TBR1, TCEA3, TCEAL1, TCEAL4,
TCEAL7, TCIM, TCN2, TCOF1, TCP11L2, TEK, TEKT1, TEKTIP1, TELO2, TENT5C, TEX44, TF, TFCP2, TFF2, TG, TGDS, TGIF2, THAP3, THBS3, THEM4, THRB, THSD1, TIAM2, TICAM2, TIGD2,
TIMM50, TIPIN, TK2, TLCD5, TLE6, TLN2, TLR1, TM4SF19, TM4SF19-DYNLT2B, TMCO6, TMEM100, TMEM101, TMEM106A, TMEM107, TMEM131L, TMEM140, TMEM143, TMEM14A, TMEM17, TMEM196, TMEM203, TMEM216, TMEM223, TMEM231, TMEM233,
TMEM242, TMEM259, TMEM273, TMEM35A, TMEM40, TMEM51, TMEM51-AS1, TMEM53, TMEM62, TMEM71, TMEM72, TMEM74, TMEM9, TMIE, TMIGD2, TMLHE, TMT1A, TNC, TNFAIP2, TNFRSF12A, TNFRSF17, TNFRSF19, TNFRSF8, TNFSF13, TNNT1,
TNNT3, TNPO2, TOB1, TOM1, TP53I3, TP63, TPD52L1, TPM3, TPSG1, TRAF1, TRAK1, TRAPPC12, TRDN, TREML2, TRIM2, TRIM5, TRIM56, TRIM62, TRIM67, TRIM72, TRIM9, TRIP6, TRMO, TRMT1, TRMT61A,
TRMT9B, TRPC4, TRPM4, TRPV3, TSHZ1, TSLIG1, TSLP, TSPAN10, TSPAN19, TSPAN3, TSSK6, TTC16, TTC23L, TTC27, TTC29, TTC39C, TTLL1, TTPA, TTTY14, TUBA1B, TUBB1, TUSC1, TXK, TXLNB, TXNDC15,
TXNRD1, TYMS, TYSND1, UBA7, UBE2D2, UBE2D4, UBE3D, UBL3, UCHL1, UCHL3, UCP3, UGT8, ULBP1, UNC119, UNC5CL, UPK3B, UPP1, UQCC3, UQCRB, URGCP, USP16, USP40, USP51, USP9Y, UTY,
VCAM1, VDAC2, VEPH1, VESTAR, VMAC, VNN1, VPS39, VRK2, VSTM2B, VSTM4, VTRNA1-1, VTRNA1-2, VTRNA2-1, VWA2, VWA5A, VWF, WASF3, WDR17, WDR18, WDR41, WDR48, WDR73, WFDC1, WHAMM, WNT11,
WWTR1, XPA, YEATS2, YIPF7, YJU2, YTHDF2, YWHAZ, ZBBX, ZBED10P, ZBTB17, ZC3H12D, ZCCHC12, ZDHHC1, ZFAT-AS1, ZFP3, ZFYVE19, ZKSCAN1, ZKSCAN4, ZMYM1, ZMYM3, ZMYND10, ZMYND11, ZMYND12, ZNF106, ZNF138,
ZNF185, ZNF211, ZNF214, ZNF219, ZNF229, ZNF233, ZNF236, ZNF26, ZNF282, ZNF284, ZNF300, ZNF32, ZNF324, ZNF341, ZNF415, ZNF426, ZNF468, ZNF473CR, ZNF484, ZNF487, ZNF488, ZNF518A, ZNF532, ZNF546, ZNF559,
ZNF569, ZNF579, ZNF585A, ZNF599, ZNF606, ZNF621, ZNF625, ZNF625-ZNF20, ZNF644, ZNF688, ZNF689, ZNF69, ZNF692, ZNF700, ZNF704, ZNF774, ZNF782, ZNF815P, ZNF875, ZNRF2, ZRANB2, ZSCAN2, ZSCAN26, ZSCAN29, ZSWIM2
